# pontocerebellar hypoplasia, type 1D

Organism: Homo sapiens
Source: GenCC gene-disease validity submissions

Genes (1):
- EXOSC9 (exosome component 9): moderate (autosomal recessive, Ambry Genetics); strong (autosomal recessive, Labcorp Genetics (formerly Invitae)) PMID:29727687 PMID:33040083; strong (autosomal recessive, G2P) PMID:29727687; strong (autosomal recessive, PanelApp Australia) PMID:29727687 PMID:30690203

Identifier: MONDO:0054844
